CHRNA1 (Homo sapiens): relations recorded in curated interaction databases

CHRNA1 interacts with ADGRG6 (BioGRID) [PMID 33961781]; CHRND (BioGRID/HPRD) [PMID 7695910, 8910344]; CHRNE (BioGRID/HPRD) [PMID 1712080]; CHRNG (BioGRID/HPRD) [PMID 7695910]; CUX1 (BioGRID) [PMID 33961781]; DIPK2A (BioGRID) [PMID 33961781]; DNAJC16 (BioGRID) [PMID 33961781]; DST (BioGRID) [PMID 33961781]; ESYT2 (BioGRID) [PMID 33961781]; EXTL3 (BioGRID) [PMID 33961781]; FAM8A1 (BioGRID) [PMID 33961781]; FZD6 (BioGRID) [PMID 33961781]; GALNT12 (BioGRID) [PMID 33961781]; GBF1 (BioGRID) [PMID 33961781]; GOLM1 (BioGRID) [PMID 33961781]; GPX8 (BioGRID) [PMID 33961781]; ITGA7 (BioGRID/HPRD) [PMID 10910772]; ITPRIPL2 (BioGRID) [PMID 33961781]; LEMD3 (BioGRID) [PMID 33961781]; LILRA6 (BioGRID) [PMID 32296183]; LILRB3 (BioGRID) [PMID 32296183]; PREB (BioGRID) [PMID 33961781]; RDH11 (BioGRID) [PMID 33961781]; RETSAT (BioGRID) [PMID 33961781]; SCD5 (BioGRID) [PMID 33961781].
CHRNA1 interacts with SCNN1A (BioGRID) [PMID 33961781]; SLC27A1 (BioGRID) [PMID 33961781]; SLC27A2 (BioGRID) [PMID 33961781]; SLC27A4 (BioGRID) [PMID 33961781]; SLC30A7 (BioGRID) [PMID 33961781]; SLC38A10 (BioGRID) [PMID 33961781]; SYVN1 (BioGRID) [PMID 33961781]; TAP1 (BioGRID) [PMID 33961781]; TAP2 (BioGRID) [PMID 33961781]; TBL2 (BioGRID) [PMID 33961781]; TMEM201 (BioGRID) [PMID 33961781]; TMEM63B (BioGRID) [PMID 33961781]; UBAC2 (BioGRID) [PMID 33961781]; UBE4A (BioGRID) [PMID 33961781]; ZDHHC6 (BioGRID) [PMID 33961781]; ZDHHC9 (BioGRID) [PMID 33961781].